# ZNF658 (zinc finger protein 658)

Organism: Homo sapiens
Source: ChEA3 tissue library, retina
Content: genes co-expressed with the factor in samples of this tissue

Co-expressed genes (300):
DYNC2LI1, RGPD6, ZNF487, BKGD, ZNF658B, AK9, ZMYM6, ZNF595, ZFP2, SNX13, TIGD6, PECR, INHCAP, UQCRHL, ZNF268, SENP2, IQUB, USP30, CCR9, ATE1, TPTE2P5, CARF, LRIG2, CATSPERE, GPALPP1,
VPS54, ZNF619, N4BP2L2, NLRP14, RP11-680E19.1, ZFP37, KIF27, GDPD4, CFAP70, GIN1, TMEM68, ARG1, SNIP1, RP11-694I15.7, TMEM67, CRPPA, RP11-146D12.6, RP11-327I22.3, C11orf65, UBXN10, SAMD5, ZNF859P, SLC25A16, HACE1, TSPAN31,
ZBTB43, RANBP17, PMCHL2, OR10AD1, CCDC171, TRMT10B, TMEM41B, ZCWPW2, CLCN3P1, ECT2L, SBF2, RP11-428L21.2, CAPN7, CEP70, ABHD18, SNTG1, ALG10B, ETFBKMT, ZNF620, PPIL6, ZNF684, RPP14, THAP6, METTL6, IFT74,
TCTN2, CFAP91, AC000362.1, ZNF717, PLA2G12A, RP11-497H16.7, SCRN3, DZIP3, WDR97, ARMC2, LYRM7, AFG1L, DTWD2, RP11-621K7.1, METTL14, SPEF2, AC092642.1, MIGA1, AC145141.1, FANK1, ZBTB3, CWH43, DENND4C, ZPR1P1, RGS22,
RBSN, DBT, ZMYM5, SLC30A2, KLHL24, RIT1, CTNNA3, RCHY1, PLAG1, PRDM5, THAP9, PEX1, SDCCAG8, STX17, GTF2IRD2, SMIM8, RSPH4A, ZSCAN31, ZNF214, CLHC1, FBXL4, TBCK, PPM1K, CLDN12, CCDC180,
QTMAN, HYCC2, CCDC66, INPP5B, BMS1P10, USP33, GXYLT1P3, PLEKHA3, NME9, AP000641.1, RP11-553K23.2, AUH, ERMARD, KDM4C, TEDDM1, USP6NL, UBXN2A, NEK5, ZNF660, RNF115, TATDN3, C5, CCDC126, HELQ, SETDB2,
CDC14A, KANSL1L, LINC01347, MTCYBP14, TTC41P, BBIP1, ACAD11, REV3L, ZNF250, SLC35A5, OR2L8, DSTYK, TBC1D31, CDKL3, ZNF346, USP37, LRGUK, RP11-616L12.4, TMEM209, SEPSECS, AASDH, KHDRBS2, POFUT3, NUDT6, RP11-441M10.1,
CCDC62, RSPH3, ZFAND4, PCCA, ZBTB37, PTPN4, OR2L1P, DMXL1, ZNF2, WDR31, SHPRH, CTB-179I1.3, USP17L7, USP45, FAM151B, SCYL3, NSUN7, UBE2W, YIPF4, CEP63, DMGDH, PCBD2, CCDC121, CTAGE3P, TMF1,
RMND5A, SLC35A3, RP11-203I2.2, ZNF16, MFSD8, PCDHB11, OR7E89P, SLC9B1, FER, CCDC91, ANGEL2, RP11-213G2.3, ABHD1, AKAP19, GAS2, RP11-124D2.7, STXBP3, ATP13A4, ACSM6, EFCAB6, TBCEL, TTC23L, RP11-365F18.6, LRP2BP, DUSP19,
CEP162, ZBTB11, RP11-50E11.2, POLK, ACACB, ZNF484, SPAG16, RSPH10B2, IFT172, CTC-454I21.3, RRP8, CYP20A1, TMEM116, NRIP2, RP11-98H4.4, PLCL1, CCDC191, ATM, GXYLT1P6, SLC5A9, CCDC148, CTD-2554C21.2, EPM2A, RP11-759A9.2, C1QTNF3-AMACR,
CTC-303L1.1, DNAL1, WDR5B, ABC7-42418200C9.1, WDR89, EIF2AP4, RMDN2, RP11-131K17.1, RSU1P3, SEC22A, C12orf56, RP5-994D16.11, CBX3P3, USP46, RGPD1, SDHAF4, SLC30A8, GLYATL1P1, RP11-111M22.2, RAB33B, METTL25, ZPBP2, AC093642.5, ATP6AP1L, PIKFYVE,
KLRG1, LDHAL6A, PGBD4P3, FAM185BP, KBTBD3, GPAT2, KLHL27, MROH5, RP11-203L2.3, OR9A2, STON1-GTF2A1L, DCHS2, GUSBP2, TRAPPC11, USP54, GJE1, TCP11L2, SP4, AGBL3, TNNI3K, DHTKD1, SPATA7, TAS2R38, ZBTB24, SCTR
